Organism: Mus musculus
Source: Alliance of Genome Resources disease annotations
Evidence codes: IEA electronic annotation

Associated genes (1):
- Krt1 (keratin 1): implicated via orthology, IEA based on KRT1 (Hsa)

Disease: epidermolytic hyperkeratosis 1
An epidermolytic hyperkeratosis that is characterized in adulthood by warty flexural hyperkeratosis with fewer erosions and blisters and that usually presents at birth with erythema and blistering and that has material basis in heterozygous mutation in the keratin-1 gene (KRT1) on chromosome 12q13.
Identifier: DOID:0081358
Synonyms: EHK1
Parent terms: is a autosomal dominant disease; is a epidermolytic hyperkeratosis
